Organism: Gallus gallus
Source: Gene Ontology annotations
Aspect: biological process
Evidence codes: IBA biological aspect of ancestor; IEA electronic annotation; ISS sequence or structural similarity

Genes annotated directly (3):
- JMJD6 (arginine demethylase and lysine hydroxylase): involved in, IEA; ISS
- METTL16 (methyltransferase like 16): involved in, IEA; ISS
- QKI (QKI, KH domain containing RNA binding): involved in, IBA; IEA

Genes annotated directly: involved in, IBA (4):
CDC2L1, HNRNPK, SON, SRRM1

Genes annotated directly: involved in, IEA (10):
- RBM23 (RNA binding motif protein 23)
- SRSF3 (serine and arginine rich splicing factor 3)
- YTHDC1 (YTH domain containing 1)
- LARP7 (La ribonucleoprotein domain family member 7)
- CCNL1 (cyclin L1)
- RBM20 (RNA binding motif protein 20)
- SRSF10 (serine/arginine-rich splicing factor 10)
- SAP30BP (SAP30 binding protein)
- CCNL2 (cyclin L2)
- KHDRBS1 (KH RNA binding domain containing, signal transduction associated 1)

Further genes annotated to more specific terms (55):
- A0A8V0XD43
- ARGLU1 (arginine and glutamate rich 1)
- C1QBP (complement C1q binding protein)
- CELF1 (CUGBP Elav-like family member 1)
- CELF2 (CUGBP Elav-like family member 2)
- CELF3 (CUGBP Elav-like family member 3)
- CELF4 (CUGBP Elav-like family member 4)
- CELF5 (CUGBP Elav-like family member 5)
- CELF6 (CUGBP Elav-like family member 6)
- DDX17 (DEAD-box helicase 17)
- DDX5 (DEAD-box helicase 5)
- EIF4A3 (eukaryotic translation initiation factor 4A3)
- FMR1 (Fragile X messenger ribonucleoprotein 1)
- HNRNPU (heterogeneous nuclear ribonucleoprotein U)
- LOC100859276 (RNA-binding protein 4B)
- LOC101749377 (heterogeneous nuclear ribonucleoprotein L-like)
- LOC121107541 (CUGBP Elav-like family member 3)
- LOC420965 (poly(rC) binding protein 2)
- NSRP1 (nuclear speckle splicing regulatory protein 1)
- NUP98 (nucleoporin 98)
- PCBP4 (poly(rC) binding protein 4)
- PRDX6 (peroxiredoxin 6)
- PTBP1 (polypyrimidine tract binding protein 1)
- PUF60 (poly(U) binding splicing factor 60)
- RBFOX1 (RNA binding fox-1 homolog 1)
- RBFOX2 (RNA binding fox-1 homolog 2)
- RBFOX3 (RNA binding fox-1 homolog 3)
- RBM10 (RNA binding motif protein 10)
- RBM11 (RNA binding motif protein 11)
- RBM14 (RNA binding motif protein 14)
- RBM15 (RNA binding motif protein 15)
- RBM15B (RNA binding motif protein 15B)
- RBM24 (RNA binding motif protein 24)
- RBM25 (RNA binding motif protein 25)
- RBM47 (RNA binding motif protein 47)
- RBM7 (RNA binding motif protein 7)
- RBPMS2 (RNA binding protein, mRNA processing factor 2)
- REST (RE1 silencing transcription factor)
- RNPS1 (RNA binding protein with serine rich domain 1)
- RPS6KB1 (ribosomal protein S6 kinase B1)
- SMU1 (DNA replication regulator and spliceosomal factor)
- SNW1 (SNW domain containing 1)
- SRRM4 (serine/arginine repetitive matrix 4)
- SRSF1 (serine and arginine rich splicing factor 1)
- SRSF2 (serine and arginine rich splicing factor 2)
- SRSF5 (serine and arginine rich splicing factor 5)
- SRSF5A (serine/arginine-rich splicing factor 5a)
- SRSF6 (serine and arginine rich splicing factor 6)
- SRSF7 (serine and arginine rich splicing factor 7)
- SRSF7L (serine and arginine rich splicing factor 7 like)
- THRAP3 (thyroid hormone receptor associated protein 3)
- THUMPD2 (THUMP domain containing 2)
- TIA1 (TIA1 cytotoxic granule associated RNA binding protein)
- TRA2B (transformer 2 beta homolog)
- WTAP (Wilms tumor 1 associated protein)

GO term: regulation of mRNA splicing, via spliceosome
Any process that modulates the frequency, rate or extent of mRNA splicing via a spliceosomal mechanism.
Identifier: GO:0048024
Synonyms: regulation of nuclear mRNA splicing, via spliceosome
Parent terms: is a regulation of RNA splicing; is a regulation of mRNA processing
Regulates: regulates mRNA splicing, via spliceosome
Child terms with annotated genes: regulation of alternative mRNA splicing, via spliceosome (51); negative regulation of mRNA splicing, via spliceosome (8); positive regulation of mRNA splicing, via spliceosome (7)
